REST (RE1 silencing transcription factor) (part 5 of 5)
Homo sapiens, TFLink, small- and large-scale evidence

Targets, continued:
SRD5A3, SREBF1, SREBF2, SREK1, SREK1IP1, SRF, SRFBP1, SRGAP1, SRGAP2, SRGAP2C, SRGAP3, SRGN, SRI, SRM, SRMS, SRP14, SRP19, SRP54, SRP68, SRP72, SRP9, SRPK1, SRPK2, SRPK3, SRPRA,
SRPRB, SRPX, SRPX2, SRR, SRRD, SRRM1, SRRM2, SRRM3, SRRM4, SRRM5, SRRT, SRSF1, SRSF10, SRSF11, SRSF12, SRSF2, SRSF3, SRSF4, SRSF5, SRSF6, SRSF7, SRSF8, SRSF9, SRXN1, SS18,
SS18L1, SS18L2, SSB, SSBP1, SSBP2, SSBP3, SSBP4, SSC4D, SSC5D, SSH1, SSH2, SSH3, SSMEM1, SSNA1, SSPOP, SSR1, SSR2, SSR3, SSR4, SSRP1, SST, SSTR1, SSTR5, SSU72, SSUH2,
SSX2IP, ST13, ST18, ST20, ST3GAL1, ST3GAL2, ST3GAL3, ST3GAL4, ST3GAL5, ST3GAL6, ST6GAL1, ST6GAL2, ST6GALNAC1, ST6GALNAC2, ST6GALNAC3, ST6GALNAC4, ST6GALNAC5, ST6GALNAC6, ST7, ST7L, ST8SIA1, ST8SIA2, ST8SIA4, ST8SIA6, STAB1,
STAB2, STAC, STAC2, STAC3, STAG1, STAG2, STAG3, STAM, STAM2, STAMBP, STAMBPL1, STAP1, STAP2, STAR, STARD10, STARD13, STARD3, STARD3NL, STARD4, STARD5, STARD6, STARD7, STARD8, STARD9, STAT1,
STAT2, STAT3, STAT4, STAT5A, STAT5B, STAT6, STAU1, STAU2, STBD1, STC1, STC2, STEAP1, STEAP1B, STEAP2, STEAP3, STEEP1, STIL, STIM1, STIM2, STIMATE, STIMATE-MUSTN1, STING1, STIP1, STK10, STK11,
STK11IP, STK16, STK17A, STK17B, STK24, STK25, STK26, STK3, STK32A, STK32B, STK32C, STK33, STK35, STK36, STK38, STK38L, STK39, STK4, STK40, STKLD1, STMN1, STMN2, STMN3, STMN4, STMND1,
STMP1, STN1, STOM, STOML1, STOML2, STON1, STON2, STOX1, STOX2, STPG1, STPG2, STPG4, STRA6, STRA8, STRADA, STRADB, STRAP, STRBP, STRC, STRIP1, STRIP2, STRN, STRN3, STRN4, STT3A,
STT3B, STUB1, STUM, STX10, STX11, STX12, STX16, STX16-NPEPL1, STX17, STX18, STX1A, STX1B, STX2, STX3, STX4, STX5, STX6, STX7, STX8, STXBP1, STXBP2, STXBP3, STXBP4, STXBP5, STXBP5L,
STXBP6, STYK1, STYX, STYXL1, SUB1, SUCLA2, SUCLG1, SUCLG2, SUCO, SUDS3, SUFU, SUGCT, SUGP1, SUGP2, SUGT1, SULF1, SULF2, SULT1A1, SULT1A2, SULT1B1, SULT1C2, SULT2A1, SULT2B1, SULT4A1, SULT6B1,
SUMF1, SUMF2, SUMO1, SUMO2, SUMO3, SUN1, SUN2, SUN5, SUOX, SUPT16H, SUPT20H, SUPT3H, SUPT4H1, SUPT5H, SUPT6H, SUPT7L, SUPV3L1, SURF1, SURF2, SURF4, SURF6, SUSD1, SUSD3, SUSD4, SUSD5,
SUSD6, SUV39H1, SUV39H2, SUZ12, SV2A, SV2B, SV2C, SVBP, SVEP1, SVIL, SVIP, SVOP, SVOPL, SWAP70, SWI5, SWSAP1, SWT1, SYAP1, SYBU, SYCE1L, SYCE2, SYCE3, SYCN, SYCP1, SYCP2,
SYCP2L, SYDE1, SYDE2, SYF2, SYK, SYMPK, SYN1, SYN2, SYN3, SYNC, SYNCRIP, SYNDIG1L, SYNE1, SYNE2, SYNE4, SYNGAP1, SYNGR1, SYNGR2, SYNGR3, SYNGR4, SYNJ1, SYNJ2, SYNJ2BP, SYNJ2BP-COX16, SYNM,
SYNPO, SYNPO2, SYNPR, SYNRG, SYP, SYPL1, SYPL2, SYS1, SYS1-DBNDD2, SYT1, SYT10, SYT11, SYT12, SYT13, SYT14, SYT16, SYT17, SYT3, SYT4, SYT5, SYT6, SYT7, SYT8, SYT9, SYTL1,
SYTL2, SYTL3, SYTL4, SYTL5, SYVN1, SZRD1, SZT2, TAAR5, TAB1, TAB2, TAB3, TAC1, TAC3, TACC1, TACC2, TACC3, TACO1, TACR1, TACSTD2, TADA1, TADA2B, TADA3, TAF1, TAF10, TAF11,
TAF12, TAF13, TAF15, TAF1A, TAF1B, TAF1C, TAF1D, TAF2, TAF3, TAF4, TAF4B, TAF5, TAF5L, TAF6, TAF6L, TAF7, TAF8, TAF9, TAF9B, TAFA2, TAFA3, TAFA4, TAFAZZIN, TAGAP, TAGLN,
TAGLN2, TAGLN3, TAL1, TAL2, TALDO1, TAMALIN, TAMM41, TANC1, TANGO2, TANGO6, TANK, TAOK1, TAOK2, TAOK3, TAP1, TAP2, TAPBP, TAPBPL, TAPT1, TARBP1, TARBP2, TARDBP, TARS1, TARS2, TARS3,
TAS1R1, TAS1R3, TAS2R1, TAS2R14, TASL, TASOR, TASOR2, TASP1, TAT, TATDN1, TATDN2, TATDN3, TAX1BP1, TAX1BP3, TBATA, TBC1D1, TBC1D10A, TBC1D10B, TBC1D10C, TBC1D12, TBC1D13, TBC1D14, TBC1D15, TBC1D16, TBC1D17,
TBC1D19, TBC1D2, TBC1D20, TBC1D22A, TBC1D22B, TBC1D23, TBC1D24, TBC1D25, TBC1D2B, TBC1D30, TBC1D31, TBC1D32, TBC1D4, TBC1D5, TBC1D7, TBC1D8, TBC1D8B, TBC1D9, TBC1D9B, TBCA, TBCB, TBCC, TBCCD1, TBCD, TBCE,
TBCEL, TBCK, TBK1, TBKBP1, TBL1X, TBL1XR1, TBL1Y, TBL2, TBL3, TBP, TBPL1, TBR1, TBX1, TBX10, TBX15, TBX18, TBX2, TBX20, TBX21, TBX3, TBX6, TBXA2R, TBXAS1, TBXT, TC2N,
TCAF1, TCAIM, TCAP, TCEA1, TCEA2, TCEA3, TCEAL1, TCEAL4, TCEAL7, TCEAL8, TCEAL9, TCEANC, TCEANC2, TCERG1, TCERG1L, TCF12, TCF15, TCF19, TCF20, TCF23, TCF24, TCF25, TCF3, TCF4, TCF7,
TCF7L1, TCF7L2, TCFL5, TCHH, TCHP, TCIM, TCIRG1, TCN1, TCN2, TCOF1, TCP1, TCP10L, TCP11, TCP11L1, TCP11L2, TCTA, TCTN1, TCTN2, TCTN3, TDG, TDH, TDO2, TDP1, TDP2, TDRD1,
TDRD10, TDRD12, TDRD3, TDRD5, TDRD7, TDRKH, TDRP, TEAD1, TEAD2, TEAD3, TEAD4, TEC, TECPR1, TECPR2, TECR, TECTB, TEDC1, TEDC2, TEF, TEFM, TEKT1, TEKT2, TEKT4, TEKT5, TEKTIP1,
TEKTL1, TELO2, TEN1, TENM3, TENM4, TENT2, TENT4A, TENT4B, TENT5A, TENT5B, TENT5C, TEP1, TEPSIN, TERF1, TERF2, TERF2IP, TERT, TES, TESC, TESK1, TESK2, TESMIN, TESPA1, TET1, TET2,
TET3, TEX10, TEX14, TEX15, TEX19, TEX2, TEX22, TEX261, TEX264, TEX30, TEX38, TEX46, TEX48, TEX51, TEX52, TEX53, TEX54, TEX55, TEX56P, TEX9, TF, TFAM, TFAP2A, TFAP2B, TFAP2C,
TFAP2E, TFAP4, TFB1M, TFB2M, TFCP2, TFCP2L1, TFDP1, TFDP2, TFE3, TFEB, TFEC, TFF1, TFF3, TFG, TFIP11, TFPI, TFPI2, TFPT, TFR2, TFRC, TGDS, TGFA, TGFB1, TGFB1I1, TGFB2,
TGFB3, TGFBI, TGFBR1, TGFBR2, TGFBR3, TGFBR3L, TGFBRAP1, TGIF1, TGIF2, TGIF2-RAB5IF, TGM2, TGM4, TGM5, TGM7, TGOLN2, TGS1, TH, THADA, THAP1, THAP10, THAP11, THAP12, THAP2, THAP3, THAP4,
THAP5, THAP6, THAP7, THAP8, THAP9, THBD, THBS1, THBS2, THBS3, THBS4, THEM4, THEM5, THEM6, THEMIS2, THG1L, THNSL1, THNSL2, THOC1, THOC2, THOC3, THOC5, THOC6, THOC7, THOP1, THPO,
THRA, THRAP3, THRB, THRSP, THSD1, THSD4, THSD7A, THSD8, THTPA, THUMPD1, THUMPD2, THUMPD3, THY1, THYN1, TIA1, TIAL1, TIAM1, TIAM2, TICAM1, TICAM2, TICRR, TIE1, TIFA, TIGAR, TIGD1,
TIGD2, TIGD3, TIGD4, TIGD5, TIGD6, TIGD7, TIMCC, TIMELESS, TIMM10, TIMM10B, TIMM13, TIMM17A, TIMM17B, TIMM21, TIMM22, TIMM23, TIMM23B, TIMM29, TIMM44, TIMM50, TIMM8A, TIMM8B, TIMM9, TIMMDC1, TIMP1,
TIMP2, TIMP3, TINAG, TINAGL1, TINCR, TINF2, TIPARP, TIPE1, TIPE2, TIPIN, TIPRL, TIRAP, TJAP1, TJP1, TJP2, TJP3, TK1, TK2, TKFC, TKT, TLCD1, TLCD2, TLCD3A, TLCD3B, TLCD4,
TLCD4-RWDD3, TLCD5, TLDC2, TLE1, TLE2, TLE3, TLE4, TLE5, TLE6, TLK1, TLK2, TLL1, TLL2, TLN1, TLN2, TLNRD1, TLR1, TLR10, TLR2, TLR4, TLR5, TLR6, TLX2, TLX3, TM2D1,
TM2D2, TM2D3, TM4SF1, TM4SF18, TM4SF19, TM4SF20, TM4SF4, TM4SF5, TM6SF1, TM6SF2, TM7SF2, TM7SF3, TM9SF1, TM9SF2, TM9SF3, TM9SF4, TMA16, TMA7, TMBIM1, TMBIM4, TMBIM6, TMC1, TMC4, TMC5, TMC6,
TMC7, TMC8, TMCC1, TMCC2, TMCC3, TMCO1, TMCO4, TMCO6, TMED1, TMED10, TMED2, TMED3, TMED4, TMED5, TMED7, TMED8, TMED9, TMEFF1, TMEFF2, TMEM100, TMEM101, TMEM102, TMEM105, TMEM106A, TMEM106B,
TMEM106C, TMEM107, TMEM108, TMEM109, TMEM11, TMEM114, TMEM115, TMEM116, TMEM117, TMEM120A, TMEM120B, TMEM121, TMEM121B, TMEM123, TMEM125, TMEM126A, TMEM126B, TMEM127, TMEM128, TMEM129, TMEM130, TMEM131, TMEM131L, TMEM132A, TMEM132B,
TMEM132C, TMEM132E, TMEM134, TMEM135, TMEM138, TMEM139, TMEM140, TMEM141, TMEM143, TMEM144, TMEM145, TMEM147, TMEM14A, TMEM14B, TMEM14C, TMEM14EP, TMEM150A, TMEM150B, TMEM151A, TMEM151B, TMEM154, TMEM156, TMEM158, TMEM160, TMEM161A,
TMEM161B, TMEM163, TMEM164, TMEM165, TMEM167A, TMEM167B, TMEM168, TMEM169, TMEM17, TMEM170A, TMEM170B, TMEM171, TMEM175, TMEM176A, TMEM177, TMEM178A, TMEM178B, TMEM179, TMEM179B, TMEM18, TMEM181, TMEM182, TMEM183A, TMEM184A, TMEM184B,
TMEM184C, TMEM185A, TMEM185B, TMEM186, TMEM187, TMEM190, TMEM191C, TMEM192, TMEM196, TMEM198, TMEM200A, TMEM200B, TMEM200C, TMEM201, TMEM203, TMEM204, TMEM205, TMEM208, TMEM209, TMEM212, TMEM214, TMEM216, TMEM217, TMEM218, TMEM219,
TMEM220, TMEM221, TMEM222, TMEM223, TMEM225B, TMEM229A, TMEM229B, TMEM230, TMEM231, TMEM232, TMEM233, TMEM234, TMEM237, TMEM238, TMEM239, TMEM240, TMEM242, TMEM243, TMEM244, TMEM245, TMEM247, TMEM248, TMEM25, TMEM250, TMEM252,
TMEM253, TMEM254, TMEM255B, TMEM256, TMEM256-PLSCR3, TMEM258, TMEM259, TMEM260, TMEM263, TMEM265, TMEM266, TMEM267, TMEM268, TMEM271, TMEM272, TMEM273, TMEM275, TMEM33, TMEM35B, TMEM37, TMEM38A, TMEM38B, TMEM39A, TMEM39B, TMEM40,
TMEM41A, TMEM41B, TMEM42, TMEM43, TMEM44, TMEM45A, TMEM45B, TMEM47, TMEM50A, TMEM50B, TMEM51, TMEM52, TMEM52B, TMEM53, TMEM54, TMEM59, TMEM59L, TMEM60, TMEM61, TMEM62, TMEM63A, TMEM63B, TMEM63C, TMEM64, TMEM65,
TMEM67, TMEM68, TMEM69, TMEM70, TMEM71, TMEM72, TMEM74, TMEM74B, TMEM79, TMEM80, TMEM82, TMEM86A, TMEM86B, TMEM87A, TMEM87B, TMEM8B, TMEM9, TMEM91, TMEM92, TMEM94, TMEM95, TMEM97, TMEM98, TMEM9B, TMF1,
TMIE, TMIGD2, TMIGD3, TMOD1, TMOD2, TMOD3, TMPO, TMPPE, TMPRSS11D, TMPRSS11F, TMPRSS12, TMPRSS13, TMPRSS2, TMPRSS3, TMPRSS4, TMPRSS5, TMPRSS6, TMPRSS7, TMSB10, TMSB15A, TMSB15B, TMSB4X, TMSB4Y, TMT1A, TMT1B,
TMTC1, TMTC2, TMTC3, TMTC4, TMUB1, TMUB2, TMX1, TMX2, TMX3, TMX4, TNC, TNF, TNFAIP1, TNFAIP2, TNFAIP3, TNFAIP8, TNFRSF10A, TNFRSF10B, TNFRSF10C, TNFRSF10D, TNFRSF11A, TNFRSF11B, TNFRSF12A, TNFRSF13B, TNFRSF13C,
TNFRSF14, TNFRSF19, TNFRSF1A, TNFRSF1B, TNFRSF21, TNFRSF25, TNFRSF4, TNFRSF6B, TNFRSF8, TNFRSF9, TNFSF10, TNFSF11, TNFSF12, TNFSF13, TNFSF13B, TNFSF14, TNFSF15, TNFSF18, TNFSF4, TNFSF8, TNFSF9, TNIK, TNIP1, TNIP2, TNK2,
TNKS, TNKS2, TNN, TNNC1, TNNC2, TNNI1, TNNI2, TNNI3, TNNI3K, TNNT1, TNNT2, TNNT3, TNPO1, TNPO2, TNPO3, TNR, TNRC18, TNRC6A, TNRC6B, TNRC6C, TNS1, TNS2, TNS3, TNS4, TNXB,
TOB1, TOB2, TOE1, TOGARAM1, TOGARAM2, TOLLIP, TOM1, TOM1L1, TOM1L2, TOMM20, TOMM20L, TOMM22, TOMM34, TOMM40, TOMM40L, TOMM5, TOMM6, TOMM7, TOMM70, TONSL, TOP1, TOP1MT, TOP2A, TOP2B, TOP3A,
TOP3B, TOP6BL, TOPBP1, TOPORS, TOR1A, TOR1AIP1, TOR1AIP2, TOR1B, TOR2A, TOR3A, TOR4A, TOX, TOX2, TOX3, TOX4, TP53, TP53AIP1, TP53BP1, TP53BP2, TP53I11, TP53I13, TP53I3, TP53INP1, TP53INP2, TP53RK,
TP53TG5, TP63, TP73, TPBG, TPBGL, TPCN1, TPCN2, TPD52, TPD52L1, TPD52L2, TPGS1, TPGS2, TPH2, TPI1, TPK1, TPM1, TPM2, TPM3, TPM4, TPMT, TPP1, TPP2, TPPP, TPPP2, TPPP3,
TPR, TPRA1, TPRG1, TPRG1L, TPRKB, TPRN, TPSG1, TPST1, TPST2, TPT1, TPX2, TRA2A, TRA2B, TRABD, TRABD2A, TRABD2B, TRAC, TRADD, TRAF1, TRAF2, TRAF3, TRAF3IP2, TRAF3IP3, TRAF4, TRAF5,
TRAF6, TRAF7, TRAFD1, TRAIP, TRAJ10, TRAJ11, TRAJ12, TRAJ22, TRAJ23, TRAJ25, TRAJ26, TRAJ27, TRAJ28, TRAJ31, TRAJ32, TRAJ33, TRAJ34, TRAJ35, TRAJ37, TRAJ45, TRAJ46, TRAJ47, TRAJ48, TRAJ49, TRAJ5,
TRAJ6, TRAJ61, TRAJ7, TRAK1, TRAK2, TRAM1, TRAM1L1, TRAM2, TRANK1, TRAP1, TRAPPC1, TRAPPC10, TRAPPC11, TRAPPC12, TRAPPC13, TRAPPC14, TRAPPC2, TRAPPC2B, TRAPPC2L, TRAPPC3, TRAPPC4, TRAPPC5, TRAPPC6A, TRAPPC6B, TRAPPC8,
TRAPPC9, TRAV13-2, TRAV16, TRAV26-1, TRAV40, TRAV41, TRAV5, TRAV6, TRAV8-4, TRBC1, TRBJ1-1, TRBJ1-2, TRBJ1-3, TRBJ1-4, TRBJ1-5, TRBJ2-1, TRBJ2-2, TRBJ2-2P, TRBJ2-3, TRBJ2-4, TRBJ2-5, TRBJ2-6, TRBJ2-7, TRBV10-2, TRBV11-3,
TRBV13, TRBV24-1, TRBV3-1, TRBV30, TRBV5-1, TRDC, TRDMT1, TRDV3, TREM1, TREML1, TREML2, TREML4, TRERF1, TREX1, TREX2, TRGV1, TRGV10, TRGV11, TRGV9, TRHDE, TRHR, TRIAP1, TRIB1, TRIB2, TRIB3,
TRIM11, TRIM13, TRIM14, TRIM15, TRIM16, TRIM16L, TRIM2, TRIM21, TRIM22, TRIM23, TRIM24, TRIM25, TRIM26, TRIM27, TRIM28, TRIM29, TRIM3, TRIM32, TRIM33, TRIM34, TRIM35, TRIM36, TRIM37, TRIM38, TRIM39,
TRIM4, TRIM40, TRIM41, TRIM44, TRIM45, TRIM46, TRIM47, TRIM5, TRIM52, TRIM54, TRIM55, TRIM56, TRIM58, TRIM59, TRIM6, TRIM6-TRIM34, TRIM62, TRIM65, TRIM66, TRIM67, TRIM68, TRIM69, TRIM7, TRIM71, TRIM77,
TRIM8, TRIM9, TRIML1, TRIML2, TRIO, TRIOBP, TRIP10, TRIP11, TRIP12, TRIP13, TRIP4, TRIP6, TRIQK, TRIR, TRIT1, TRMO, TRMT1, TRMT10A, TRMT10B, TRMT10C, TRMT11, TRMT112, TRMT13, TRMT1L, TRMT2A,
TRMT2B, TRMT44, TRMT5, TRMT6, TRMT61A, TRMT61B, TRMU, TRNAU1AP, TRNP1, TRNT1, TRO, TROAP, TRPA1, TRPC1, TRPC3, TRPC4, TRPC4AP, TRPC7, TRPM3, TRPM4, TRPM6, TRPM7, TRPM8, TRPS1, TRPT1,
TRPV1, TRPV2, TRPV3, TRPV4, TRRAP, TRUB1, TRUB2, TSACC, TSC1, TSC2, TSC22D1, TSC22D2, TSC22D3, TSC22D4, TSEN15, TSEN2, TSEN34, TSEN54, TSFM, TSG101, TSGA10, TSHR, TSHZ1, TSHZ2, TSHZ3,
TSKU, TSLIG1, TSLIG2, TSLIG3A, TSLIG3B, TSLIG3C, TSLP, TSN, TSNARE1, TSNAX, TSNAX-DISC1, TSNAXIP1, TSPAN1, TSPAN10, TSPAN11, TSPAN12, TSPAN13, TSPAN14, TSPAN15, TSPAN16, TSPAN17, TSPAN18, TSPAN19, TSPAN2, TSPAN3,
TSPAN31, TSPAN32, TSPAN33, TSPAN4, TSPAN5, TSPAN6, TSPAN7, TSPAN8, TSPAN9, TSPEAR, TSPO, TSPOAP1, TSPYL1, TSPYL2, TSPYL4, TSPYL5, TSPYL6, TSR1, TSR2, TSR3, TSSC4, TSSK1B, TSSK3, TSSK4, TSSK6,
TST, TSTD1, TSTD2, TSTD3P, TTBK1, TTBK2, TTC1, TTC12, TTC13, TTC14, TTC16, TTC17, TTC19, TTC21A, TTC21B, TTC22, TTC23, TTC23L, TTC24, TTC27, TTC28, TTC3, TTC31, TTC32, TTC33,
TTC34, TTC36, TTC38, TTC39A, TTC39B, TTC39C, TTC4, TTC5, TTC6, TTC7A, TTC7B, TTC8, TTC9, TTC9B, TTC9C, TTF1, TTF2, TTI1, TTI2, TTK, TTL, TTLL1, TTLL10, TTLL11, TTLL12,
TTLL13, TTLL3, TTLL4, TTLL5, TTLL6, TTLL7, TTLL9, TTPA, TTPAL, TTR, TTYH2, TTYH3, TUB, TUBA1A, TUBA1B, TUBA1C, TUBA4A, TUBA4B, TUBA8, TUBB, TUBB1, TUBB2A, TUBB2B, TUBB3, TUBB4A,
TUBB4B, TUBB6, TUBB8, TUBD1, TUBE1, TUBG1, TUBG2, TUBGCP2, TUBGCP3, TUBGCP4, TUBGCP5, TUBGCP6, TUFM, TUFT1, TULP1, TULP2, TULP3, TULP4, TUNAR, TUSC1, TUSC2, TUSC3, TUT1, TUT4, TUT7,
TVP23A, TVP23B, TVP23C, TWF1, TWF2, TWIST1, TWIST2, TWNK, TWSG1, TXK, TXLNA, TXLNB, TXLNG, TXN, TXN2, TXNDC11, TXNDC12, TXNDC15, TXNDC16, TXNDC17, TXNDC2, TXNDC5, TXNDC9, TXNIP, TXNL1,
TXNL4A, TXNL4B, TXNRD1, TXNRD2, TXNRD3, TYK2, TYMP, TYMS, TYRO3, TYROBP, TYSND1, TYW1, TYW1B, TYW2, TYW3, TYW5, TZMP1, U2AF1L4, U2AF2, U2SURP, UACA, UAP1, UAP1L1, UBA1, UBA2,
UBA3, UBA5, UBA52, UBA6, UBA7, UBAC1, UBAC2, UBALD1, UBALD2, UBAP1, UBAP1L, UBAP2, UBAP2L, UBASH3A, UBASH3B, UBB, UBC, UBE2A, UBE2B, UBE2C, UBE2D1, UBE2D2, UBE2D3, UBE2D4, UBE2E1,
UBE2E2, UBE2E3, UBE2F, UBE2F-SCLY, UBE2G1, UBE2G2, UBE2H, UBE2I, UBE2J1, UBE2J2, UBE2K, UBE2L3, UBE2L5, UBE2L6, UBE2M, UBE2N, UBE2O, UBE2Q1, UBE2Q2, UBE2QL1, UBE2R2, UBE2S, UBE2T, UBE2V1, UBE2V2,
UBE2W, UBE2Z, UBE3A, UBE3B, UBE3C, UBE3D, UBE4A, UBE4B, UBFD1, UBIAD1, UBL3, UBL4A, UBL5, UBL7, UBLCP1, UBN1, UBN2, UBOX5, UBP1, UBQLN1, UBQLN2, UBQLN4, UBR1, UBR2, UBR3,
UBR4, UBR5, UBR7, UBTD1, UBTD2, UBTF, UBXN1, UBXN10, UBXN11, UBXN2A, UBXN2B, UBXN4, UBXN6, UBXN7, UBXN8, UCHL1, UCHL3, UCHL5, UCK1, UCK2, UCKL1, UCN, UCN2, UCP2, UCP3,
UEVLD, UFC1, UFD1, UFL1, UFM1, UFSP1, UFSP2, UGCG, UGDH, UGGT1, UGGT2, UGP2, UGT1A1, UGT1A5, UGT1A6, UGT2A3, UGT2B10, UGT2B11, UGT2B15, UGT2B28, UGT2B7, UGT3A1, UGT3A2, UGT8, UHMK1,
UHRF1, UHRF2, UIMC1, ULBP1, ULBP2, ULBP3, ULK1, ULK2, ULK3, ULK4, UMAD1, UMODL1, UMPS, UNC119, UNC119B, UNC13A, UNC13B, UNC13C, UNC13D, UNC45A, UNC50, UNC5A, UNC5B, UNC5C, UNC5D,
UNC79, UNC80, UNC93A, UNC93B1, UNG, UNK, UNKL, UPB1, UPF1, UPF2, UPF3A, UPF3B, UPK1B, UPK2, UPK3A, UPK3B, UPK3BL1, UPP1, UPP2, UPRT, UQCC1, UQCC2, UQCC3, UQCC4, UQCC5,
UQCC6, UQCR10, UQCR11, UQCRB, UQCRC1, UQCRC2, UQCRH, UQCRQ, URB1, URB2, URGCP, URGCP-MRPS24, URI1, URM1, UROC1, UROD, UROS, USB1, USE1, USF1, USF2, USF3, USH1G, USH2A, USHBP1,
USO1, USP1, USP10, USP11, USP12, USP13, USP14, USP15, USP16, USP17L18, USP17L23, USP17L24, USP18, USP19, USP2, USP20, USP21, USP22, USP24, USP25, USP27X, USP28, USP29, USP3, USP30,
USP31, USP32, USP33, USP34, USP35, USP36, USP37, USP38, USP39, USP4, USP40, USP41P, USP42, USP43, USP44, USP45, USP46, USP47, USP48, USP49, USP5, USP51, USP53, USP54, USP6,
USP6NL, USP7, USP8, USP9X, USPL1, UST, UTP11, UTP14A, UTP15, UTP18, UTP20, UTP23, UTP25, UTP3, UTP4, UTP6, UTRN, UTS2B, UTS2R, UVRAG, UVSSA, UXS1, UXT, VAC14, VAMP1,
VAMP2, VAMP3, VAMP4, VAMP7, VAMP8, VANGL1, VANGL2, VAPA, VAPB, VARS1, VARS2, VASH1, VASH2, VASN, VASP, VAT1, VAT1L, VAV1, VAV2, VAV3, VAX1, VAX2, VBP1, VCAM1, VCAN,
VCF1, VCF2, VCL, VCP, VCPIP1, VCPKMT, VDAC1, VDAC2, VDAC3, VDR, VEGFA, VEGFB, VEGFC, VEGFD, VENTX, VEPH1, VEZF1, VEZT, VGF, VGLL2, VGLL3, VGLL4, VHL, VIL1, VILL,
VIM, VIP, VIPAS39, VIPR1, VIRMA, VIT, VKORC1, VKORC1L1, VLDLR, VMA12, VMA21, VMA22, VMAC, VMO1, VMP1, VNN1, VNN2, VNN3P, VOPP1, VPREB1, VPS11, VPS13A, VPS13B, VPS13C, VPS13D,
VPS16, VPS18, VPS25, VPS26A, VPS26B, VPS26C, VPS28, VPS29, VPS33A, VPS33B, VPS35, VPS35L, VPS36, VPS37A, VPS37B, VPS37C, VPS37D, VPS39, VPS41, VPS45, VPS4A, VPS4B, VPS50, VPS51, VPS52,
VPS53, VPS54, VPS72, VPS8, VPS9D1, VRK1, VRK2, VRK3, VRTN, VSIG1, VSIG10, VSIG10L, VSIG8, VSIR, VSNL1, VSTM2A, VSTM2B, VSTM2L, VSTM4, VSTM5, VSX1, VTA1, VTCN1, VTI1A, VTI1B,
VTN, VWA1, VWA3A, VWA3B, VWA5A, VWA5B1, VWA5B2, VWA7, VWA8, VWC2, VWC2L, VWCE, VWDE, VXN, WAC, WAPL, WARS1, WARS2, WAS, WASF1, WASF2, WASF3, WASHC2A, WASHC2C, WASHC3,
WASHC4, WASHC5, WASL, WBP1, WBP11, WBP1L, WBP2, WBP2NL, WBP4, WDCP, WDFY1, WDFY2, WDFY3, WDFY4, WDHD1, WDPCP, WDR1, WDR11, WDR12, WDR13, WDR17, WDR18, WDR19, WDR20, WDR24,
WDR25, WDR26, WDR27, WDR3, WDR31, WDR33, WDR35, WDR36, WDR37, WDR38, WDR4, WDR41, WDR43, WDR44, WDR45, WDR45B, WDR46, WDR47, WDR48, WDR49, WDR5, WDR53, WDR54, WDR55, WDR59,
WDR5B, WDR6, WDR62, WDR7, WDR70, WDR72, WDR73, WDR74, WDR75, WDR76, WDR77, WDR81, WDR82, WDR83, WDR83OS, WDR86, WDR87, WDR89, WDR90, WDR91, WDR93, WDR97, WDSUB1, WDTC1, WEE1,
WFDC1, WFDC3, WFIKKN1, WFS1, WHAMM, WHR1, WHRN, WIF1, WIPF1, WIPF2, WIPF3, WIPI1, WIPI2, WIZ, WLS, WNK1, WNK2, WNK3, WNK4, WNT1, WNT10A, WNT10B, WNT11, WNT2, WNT2B,
WNT3, WNT3A, WNT5A, WNT5B, WNT6, WNT7A, WNT7B, WNT8A, WNT9A, WNT9B, WRAP53, WRAP73, WRN, WRNIP1, WSB1, WSB2, WSCD1, WSCD2, WT1, WTAP, WTIP, WWC1, WWC2, WWC3, WWOX,
WWP1, WWP2, WWTR1, XAB2, XBP1, XDH, XIAP, XIRP1, XIRP2, XK, XKR4, XKR5, XKR6, XKR7, XKR9, XKRX, XPA, XPC, XPNPEP1, XPNPEP2, XPNPEP3, XPO1, XPO4, XPO5, XPO6,
XPO7, XPOT, XPR1, XRCC1, XRCC2, XRCC3, XRCC4, XRCC5, XRCC6, XRN1, XRN2, XRRA1, XTBD1, XXYLT1, XYLB, XYLT1, XYLT2, YAE1, YAF2, YAP1, YARS1, YARS2, YBEY, YBX1, YBX2,
YBX3, YDJC, YEATS2, YEATS4, YES1, YIF1A, YIF1B, YIPF1, YIPF2, YIPF3, YIPF4, YIPF5, YIPF6, YIPF7, YJEFN3, YJU2, YJU2B, YKT6, YLPM1, YME1L1, YOD1, YPEL1, YPEL2, YPEL3, YPEL4,
YPEL5, YRDC, YTHDC1, YTHDC2, YTHDF1, YTHDF2, YTHDF3, YWHAB, YWHAE, YWHAG, YWHAH, YWHAQ, YWHAZ, YY1, YY1AP1, ZACN, ZAR1L, ZBBX, ZBED1, ZBED11, ZBED3, ZBED4, ZBED5, ZBED6, ZBED8,
ZBED8L, ZBP1, ZBTB1, ZBTB10, ZBTB11, ZBTB12, ZBTB14, ZBTB16, ZBTB17, ZBTB18, ZBTB2, ZBTB20, ZBTB21, ZBTB22, ZBTB24, ZBTB25, ZBTB26, ZBTB3, ZBTB32, ZBTB33, ZBTB34, ZBTB35, ZBTB37, ZBTB38, ZBTB39,
ZBTB4, ZBTB40, ZBTB41, ZBTB42, ZBTB43, ZBTB44, ZBTB45, ZBTB46, ZBTB47, ZBTB48, ZBTB49, ZBTB5, ZBTB6, ZBTB7A, ZBTB7B, ZBTB7C, ZBTB8A, ZBTB8B, ZBTB9, ZC2HC1A, ZC2HC1C, ZC3H10, ZC3H11A, ZC3H11D, ZC3H12A,
ZC3H12C, ZC3H12D, ZC3H13, ZC3H14, ZC3H15, ZC3H18, ZC3H3, ZC3H4, ZC3H6, ZC3H7A, ZC3H7B, ZC3H8, ZC3HAV1, ZC3HAV1L, ZC3HC1, ZC4H2, ZCCHC10, ZCCHC12, ZCCHC14, ZCCHC17, ZCCHC18, ZCCHC2, ZCCHC24, ZCCHC3, ZCCHC4,
ZCCHC7, ZCCHC8, ZCCHC9, ZCRB1, ZCWPW1, ZCWPW2, ZDBF2, ZDHHC1, ZDHHC11, ZDHHC11B, ZDHHC12, ZDHHC13, ZDHHC14, ZDHHC15, ZDHHC16, ZDHHC17, ZDHHC18, ZDHHC19, ZDHHC2, ZDHHC20, ZDHHC21, ZDHHC22, ZDHHC23, ZDHHC24, ZDHHC3,
ZDHHC4, ZDHHC5, ZDHHC6, ZDHHC7, ZDHHC8, ZDHHC9, ZEB1, ZEB2, ZER1, ZFAND1, ZFAND2A, ZFAND2B, ZFAND3, ZFAND4, ZFAND5, ZFAND6, ZFAT, ZFC3H1, ZFHX2, ZFHX3, ZFHX4, ZFP1, ZFP14, ZFP2, ZFP28,
ZFP3, ZFP30, ZFP36, ZFP36L1, ZFP36L2, ZFP37, ZFP41, ZFP42, ZFP57, ZFP62, ZFP64, ZFP69, ZFP69B, ZFP82, ZFP90, ZFP91, ZFP91-CNTF, ZFP92, ZFPL1, ZFPM1, ZFPM2, ZFR, ZFR2, ZFTA, ZFTRAF1,
ZFX, ZFY, ZFYVE1, ZFYVE16, ZFYVE19, ZFYVE21, ZFYVE26, ZFYVE27, ZFYVE28, ZFYVE9, ZG16B, ZGLP1, ZGPAT, ZGRF1, ZHX1, ZHX1-C8orf76, ZHX2, ZHX3, ZIC1, ZIC2, ZIC3, ZIC4, ZIC5, ZIK1, ZIM2,
ZKSCAN1, ZKSCAN2, ZKSCAN3, ZKSCAN4, ZKSCAN5, ZKSCAN7, ZKSCAN8, ZMAT1, ZMAT2, ZMAT3, ZMAT4, ZMAT5, ZMIZ1, ZMIZ2, ZMPSTE24, ZMYM1, ZMYM2, ZMYM3, ZMYM4, ZMYM5, ZMYM6, ZMYND10, ZMYND11, ZMYND12, ZMYND15,
ZMYND19, ZMYND8, ZNF10, ZNF100, ZNF101, ZNF106, ZNF107, ZNF112, ZNF114, ZNF117, ZNF12, ZNF121, ZNF124, ZNF132, ZNF133, ZNF134, ZNF135, ZNF136, ZNF138, ZNF14, ZNF140, ZNF141, ZNF142, ZNF143, ZNF146,
ZNF148, ZNF154, ZNF155, ZNF16, ZNF160, ZNF165, ZNF169, ZNF17, ZNF174, ZNF175, ZNF177, ZNF18, ZNF180, ZNF181, ZNF182, ZNF184, ZNF185, ZNF189, ZNF19, ZNF195, ZNF197, ZNF2, ZNF20, ZNF200, ZNF202,
ZNF205, ZNF207, ZNF211, ZNF212, ZNF213, ZNF214, ZNF215, ZNF217, ZNF219, ZNF22, ZNF221, ZNF222, ZNF223, ZNF224, ZNF225, ZNF226, ZNF227, ZNF229, ZNF23, ZNF230, ZNF232, ZNF233, ZNF234, ZNF235, ZNF236,
ZNF239, ZNF24, ZNF248, ZNF25, ZNF250, ZNF251, ZNF253, ZNF254, ZNF256, ZNF257, ZNF26, ZNF260, ZNF263, ZNF264, ZNF266, ZNF267, ZNF268, ZNF273, ZNF274, ZNF275, ZNF276, ZNF277, ZNF28, ZNF280A, ZNF280B,
ZNF280C, ZNF280D, ZNF281, ZNF282, ZNF283, ZNF284, ZNF285, ZNF286A, ZNF286B, ZNF287, ZNF292, ZNF296, ZNF3, ZNF30, ZNF300, ZNF302, ZNF304, ZNF311, ZNF316, ZNF317, ZNF318, ZNF319, ZNF32, ZNF320, ZNF321P,
ZNF322, ZNF324, ZNF324B, ZNF326, ZNF329, ZNF331, ZNF333, ZNF334, ZNF335, ZNF337, ZNF33A, ZNF33B, ZNF34, ZNF341, ZNF343, ZNF345, ZNF346, ZNF347, ZNF35, ZNF350, ZNF354A, ZNF354B, ZNF354C, ZNF358, ZNF362,
ZNF365, ZNF367, ZNF37A, ZNF382, ZNF383, ZNF384, ZNF385A, ZNF385B, ZNF385C, ZNF391, ZNF394, ZNF395, ZNF396, ZNF397, ZNF398, ZNF407, ZNF408, ZNF41, ZNF410, ZNF414, ZNF416, ZNF417, ZNF418, ZNF419, ZNF420,
ZNF423, ZNF425, ZNF426, ZNF428, ZNF429, ZNF43, ZNF430, ZNF431, ZNF432, ZNF433, ZNF436, ZNF438, ZNF439, ZNF44, ZNF440, ZNF441, ZNF442, ZNF443, ZNF444, ZNF445, ZNF446, ZNF449, ZNF45, ZNF451, ZNF454,
ZNF460, ZNF461, ZNF462, ZNF467, ZNF468, ZNF469, ZNF470, ZNF471, ZNF473, ZNF474, ZNF48, ZNF480, ZNF483, ZNF484, ZNF485, ZNF486, ZNF487, ZNF488, ZNF490, ZNF491, ZNF493, ZNF496, ZNF497, ZNF500, ZNF501,
ZNF502, ZNF503, ZNF506, ZNF507, ZNF510, ZNF511, ZNF511-PRAP1, ZNF512, ZNF512B, ZNF513, ZNF514, ZNF516, ZNF517, ZNF518A, ZNF518B, ZNF519, ZNF521, ZNF524, ZNF525, ZNF526, ZNF527, ZNF528, ZNF529, ZNF530, ZNF532,
ZNF536, ZNF540, ZNF543, ZNF544, ZNF546, ZNF547, ZNF548, ZNF549, ZNF550, ZNF551, ZNF552, ZNF554, ZNF555, ZNF556, ZNF557, ZNF558, ZNF559, ZNF561, ZNF562, ZNF563, ZNF564, ZNF565, ZNF566, ZNF567, ZNF568,
ZNF569, ZNF57, ZNF570, ZNF571, ZNF572, ZNF573, ZNF574, ZNF575, ZNF576, ZNF577, ZNF578, ZNF579, ZNF580, ZNF581, ZNF582, ZNF583, ZNF584, ZNF585A, ZNF585B, ZNF586, ZNF587, ZNF587B, ZNF589, ZNF592, ZNF593,
ZNF594, ZNF595, ZNF596, ZNF597, ZNF598, ZNF599, ZNF600, ZNF605, ZNF606, ZNF607, ZNF608, ZNF609, ZNF610, ZNF611, ZNF613, ZNF614, ZNF615, ZNF616, ZNF618, ZNF619, ZNF620, ZNF621, ZNF622, ZNF623, ZNF624,
ZNF625, ZNF625-ZNF20, ZNF626, ZNF627, ZNF628, ZNF629, ZNF630, ZNF638, ZNF639, ZNF641, ZNF644, ZNF646, ZNF649, ZNF652, ZNF653, ZNF654, ZNF655, ZNF658, ZNF66, ZNF660, ZNF664, ZNF665, ZNF667, ZNF668, ZNF669,
ZNF670, ZNF670-ZNF695, ZNF671, ZNF672, ZNF674, ZNF675, ZNF677, ZNF678, ZNF680, ZNF681, ZNF682, ZNF684, ZNF687, ZNF688, ZNF689, ZNF69, ZNF691, ZNF692, ZNF695, ZNF696, ZNF697, ZNF699, ZNF7, ZNF70, ZNF700,
ZNF701, ZNF703, ZNF704, ZNF706, ZNF707, ZNF708, ZNF709, ZNF71, ZNF710, ZNF711, ZNF713, ZNF714, ZNF717, ZNF718, ZNF721, ZNF724, ZNF726, ZNF730, ZNF736, ZNF737, ZNF738, ZNF74, ZNF740, ZNF746, ZNF747,
ZNF749, ZNF750, ZNF75A, ZNF75D, ZNF76, ZNF761, ZNF763, ZNF764, ZNF765, ZNF766, ZNF768, ZNF77, ZNF770, ZNF771, ZNF772, ZNF773, ZNF774, ZNF775, ZNF776, ZNF777, ZNF778, ZNF780A, ZNF780B, ZNF781, ZNF782,
ZNF783, ZNF784, ZNF785, ZNF786, ZNF787, ZNF788P, ZNF789, ZNF79, ZNF790, ZNF791, ZNF792, ZNF793, ZNF799, ZNF8, ZNF800, ZNF804A, ZNF804B, ZNF805, ZNF808, ZNF81, ZNF813, ZNF814, ZNF816, ZNF821, ZNF823,
ZNF827, ZNF829, ZNF83, ZNF830, ZNF831, ZNF836, ZNF837, ZNF839, ZNF84, ZNF841, ZNF843, ZNF844, ZNF845, ZNF846, ZNF85, ZNF850, ZNF852, ZNF853, ZNF860, ZNF862, ZNF865, ZNF875, ZNF878, ZNF879, ZNF880,
ZNF888, ZNF891, ZNF90, ZNF91, ZNF92, ZNF93, ZNFX1, ZNG1B, ZNG1C, ZNG1E, ZNHIT1, ZNHIT2, ZNHIT3, ZNHIT6, ZNRD2, ZNRF1, ZNRF2, ZNRF3, ZP1, ZP3, ZPBP2, ZPR1, ZRANB2, ZRANB3, ZRSR2,
ZSCAN1, ZSCAN10, ZSCAN12, ZSCAN16, ZSCAN18, ZSCAN2, ZSCAN20, ZSCAN21, ZSCAN22, ZSCAN23, ZSCAN25, ZSCAN26, ZSCAN29, ZSCAN30, ZSCAN31, ZSCAN32, ZSCAN4, ZSCAN5A, ZSCAN9, ZSWIM1, ZSWIM2, ZSWIM3, ZSWIM4, ZSWIM5, ZSWIM6,
ZSWIM7, ZSWIM8, ZSWIM9, ZUP1, ZW10, ZWILCH, ZWINT, ZXDC, ZYG11A, ZYG11B, ZYX, ZZEF1, ZZZ3
